coenzyme A biosynthetic process
Danio rerio, Gene Ontology annotations

The chemical reactions and pathways resulting in the formation of coenzyme A, 3'-phosphoadenosine-(5')diphospho(4')pantatheine, an acyl carrier in many acylation and acyl-transfer reactions in which the intermediate is a thiol ester.

Identifier: GO:0015937
Synonyms: CoA biosynthesis; coenzyme A anabolism; coenzyme A biosynthesis; coenzyme A formation; coenzyme A synthesis
Parent terms: is a coenzyme A metabolic process; is a sulfur compound biosynthetic process; is a purine-containing compound biosynthetic process; is a nucleoside phosphate biosynthetic process
Aspect: biological process
Evidence codes: IBA biological aspect of ancestor; IEA electronic annotation

Genes annotated directly (1):
- ppcdc (phosphopantothenoylcysteine decarboxylase): involved in, IBA

Genes annotated directly: involved in, IEA; IBA (4):
dcakd pank1a pank2 pank4
